facial muscle atrophy
Mus musculus, Mouse Genome Informatics, Mammalian Phenotype annotations of single-gene genotypes

acquired diminution of facial muscle tissue associated with wasting as from death and reabsorption of cells, diminished cellular proliferation, decreased cellular volume, pressure, ischemia, malnutrition, reduced function or malfunction, or hormonal changes; occurs with age, immobilization, weightlessness, malnutrition or denervation

Identifier: MP:0030140
Synonyms: atrophic facial muscle; atrophic facial muscles
Parent terms: is a skeletal muscle atrophy; is a abnormal facial muscle morphology

Genes whose perturbation gives this phenotype (3):
- Vps54 (VPS54 GARP complex subunit): Vps54<wr>/Vps54<wr> PMID:5709840
- Hoxb2 (homeobox B2): Hoxb2<tm1Mrc>/Hoxb2<tm1Mrc> PMID:9012503
- Acta1 (actin alpha 1, skeletal muscle): Acta1<tm1Hrd>/Acta1<+> PMID:22067542
